Organism: Rattus norvegicus
Source: Gene Ontology annotations
Aspect: biological process
Evidence codes: IDA direct assay; IEA electronic annotation; ISO sequence orthology

Genes annotated directly (4):
- Dynlrb1 (dynein light chain roadblock-type 1): involved in, IDA PMID:10816553
- Slc1a2 (solute carrier family 1 member 2): acts upstream of or within, ISO
- Gnat1 (G protein subunit alpha transducin 1): acts upstream of or within, ISO | involved in, IEA
- Gnat2 (G protein subunit alpha transducin 2): acts upstream of or within, ISO | involved in, IEA

Further genes annotated to more specific terms (81):
Mecp2, Atp1a3, Nptn, Deaf1, Ift20, Zzef1, Nps, App, Atp1a2, Abca7, Braf, Ddhd2, Opn4, Hrh2, Ric8a, Creb1, Ppp1r1b, Itgb1, B4galt2, Nog, Drd5, Pianp, Neto1, Pln, Nlgn3,
Nts, Dbh, Tanc1, Hmgcr, Grin1, Kit, Syngap1, Adam2, Crhr1, Drd3, Dcdc2a, Slc7a11, Kmt2a, Tafa2, Cck, Abl2, Rgs14, Cacna1c, Hrh1, Ptprz1, Pde1b, Kras, Ap1s2, Grin2a, Sct,
Ttc36, Comt, Chrnb2, Ndrg4, Htt, Rag1, Foxb1, Hoxa1, Synpo, Atxn1, Ctns, Nf1, Chrd, Hif1a, Tuba1a, Drd1, Idua, Adra1b, Abcc8, Lrrn4, Meis2, Apbb1, Pias1, Cdk5, Drd2,
Cntnap3, Mtor, Ckap5, Pde8b, Cacna1e, Sgk1

GO term: visual behavior
The behavior of an organism in response to a visual stimulus.
Identifier: GO:0007632
Synonyms: behavioral response to visual stimulus; behavioural response to visual stimulus; visual behaviour
Parent terms: is a behavior; is a response to light stimulus
Child terms with annotated genes: optokinetic behavior (2); visual learning (79)
